PD230806
Homo sapiens, Probes & Drugs

Targets (8):
- ALDH1A1 (aldehyde dehydrogenase 1 family member A1): biochemical pActivity 4.4
- KDM4E (lysine demethylase 4E): biochemical pActivity 4.55
- MAPT (microtubule associated protein tau): biochemical pActivity 5.6
- NPC1 (NPC intracellular cholesterol transporter 1): biochemical pActivity 5.8
- RAB9A (RAB9A, member RAS oncogene family): biochemical pActivity 6.0
- RORC (RAR related orphan receptor C): biochemical pActivity 6.05
- SMN1 (survival of motor neuron 1, telomeric): biochemical pActivity 4.95
- TGR: biochemical pActivity 4.25
